# PMC9124206-41419 2022 4940 MOESM8 ESM.xlsx-DEG PACA-CA-ID PTF1A

Organism: Homo sapiens
Source: Enrichr library Rummagene transcription factors
Set type: gene sets mined from supplementary tables of open-access papers
Resource: https://rummagene.com/

Genes (477):
PDZK1 CYP3A5 F5 PCDHGB1 ORM2 DRC7 MYH4 TNF A1CF PDK4 EPHA3 USP17L25 HLA-DQB2 GDF15 SLC39A5 PCDHA10 FAT2 MT2A P2RX3 CSPG4 DSCAML1 VWA3A MYRIP MYH13 CWH43
CXCL13 CREB3L3 KRT5 SOAT2 USP17L29 ARHGDIG SVOPL AKR1C2 LHFPL3 SSTR1 SERPINB2 LAIR2 CFAP77 WNK4 PKLR DZIP1L USP17L4 USP17L19 RSPO2 VEPH1 SCN3A GUCY2C SERPINB13 COL8A1 TFF3
DSC3 KCNF1 ARMC3 NRAP CSMD3 SERPINE2 MSMB SNCA ERICH3 SLC19A3 GLRA3 PHYHIPL ANXA8L1 FXYD4 USP17L12 HLA-DQA1 CGB8 EDN3 UGT2B28 TENM1 OLFML2A CHRM1 TMPRSS11E IGF2 KANK4
SLC6A7 LRRC26 COL28A1 PSCA PRLR DPP10 HOXD10 TM4SF5 SPEF1 FGF11 PLA2G4F USP17L5 SDK2 KRTAP5-4 LGALS9 BPI TERT USP17L6P TNFRSF10D SHC4 TMEM179 SLC17A1 RGN PLEKHD1 FAM221B
VSNL1 DSG3 USP17L15 HDC CASP5 TAC1 ANPEP NRSN1 FFAR4 AIM2 SCUBE1 AKR1C1 LYPD3 PHF13 SMOC1 MUC3A HTR3A CFAP95 PRR22 AOX1 GPR87 CLCNKB INKA1 OR52N4 SEMG1
USP17L10 AADAC KCNQ2 PON3 UGT2B15 DDC GLDC BAG2 IL20RB FGF13 TNFRSF11B SCGB1A1 USP17L22 SPSB1 FYB2 EDA2R TMEM132B STK33 FAM222A OTC ZDHHC11 C4BPA S100A2 MCOLN3 SEMA3D
ARSI IVL ANKRD33B PCDHA2 CEBPA RALYL TBX10 CPS1 OIT3 SLC37A2 ADH1B EREG FGL1 GRIP2 KLK1 TAT DLGAP1 F7 DAW1 CYGB MEP1A CPLX1 NLRP9 CLCNKA GJB6
SMC1B MOGAT1 GARIN1B PDIA2 AMY2B PLIN5 AHSG LAIR1 ANKRD34B PCDHA1 PPY TOX2 LRRN4 CAPN6 EEF1A2 CDH4 PLA2G2A PCDHA11 HLA-DQA2 POSTN APOB USP17L21 LTF TPPP2 ITM2A
LIPK SLC9A3 NALF2 MYO7B TUBAL3 MUC2 PCDHA9 MESP1 CYP3A43 USP17L30 LGALS9C LRRC19 SNCG KCNQ3 USP17L17 ORM1 CARD14 IRX2 IER3 TNFRSF10C SACK1A MYRFL SLC7A9 SHD S1PR3
MYH7 ANXA13 EDARADD ITLN1 WDR72 TTLL2 PLD5 GC UGT2B17 LHB SCN2A EYA2 HLA-DQB1 TMEM40 SLC1A3 SV2B LGALS9B ATP1A3 PCDHB1 MORN5 DAPL1 UGT2B10 TLL2 USP17L24 PPP1R3G
SMIM1 CGB2 C9 USP17L26 LUZP2 KLK13 CELA2B CGB5 NEB OGDHL CPNE7 G0S2 MYO1A FOXF2 USP17L8 PLA2G12B SI STYXL2 KRT14 CASP4 GPD1 BTBD16 AMY2A LGALS7B CITED1
ITIH2 HTR7 WNT11 OVCH2 USP17L18 ELAPOR1 CLXN OCA2 TNFRSF10A SLC38A11 P2RY6 ANXA8 KLHL4 SEMG2 PADI3 ZDHHC11B CLRN3 HMX3 PCDHA13 CCL24 CDX1 B3GNT6 CCL21 ACMSD LHFPL7
AIFM3 KRTAP5-7 CEL PAMR1 CHRND FGFBP3 PLA2G2F IZUMO1 ITLN2 FOXJ1 KLF8 TPSAB1 TAC3 CPNE4 AMY1C MT1X GPAT2 S1PR5 TEKT3 CGB3 S100A1 DRC1 SLC17A4 IL22RA2 VSTM4
TINAG BAAT GFRA1 MUC19 TRPM8 MMP9 FCAMR LTBP2 TNNT2 MYBPC1 CCDC190 ISX HES6 TGM3 CATSPERB PON1 NKX6-2 CCL20 RRAD TRIM40 FGF12 WNK2 TWIST1 USP17L13 USP17L27
MUC3B NEURL1 ARL4D CFAP61 MKX HCN1 CDH26 PCDHAC1 KRTAP5-8 PTK7 HCAR3 CLCA2 DNAJC12 SLC6A19 FAM162B AMY1A USP17L7 TLDC2 BRSK2 ABCG8 USP17L28 MSI1 ALB MLXIPL TMEM253
ANKRD1 TNC FGFBP1 GRIN1 ZBBX GP2 KLHDC7B KRTAP5-10 SLITRK6 TEKT2 MAT1A MS4A2 CXCL10 ISLR LGALS7 CFAP90 USP17L1 AMTN TCERG1L HABP2 USP17L2 FAM216B USP17L3 KCNK10 HCAR2
F2 ACE2 USP17L20 UMODL1 UNC13A PCDH18 GALNT13 TMC2 PODNL1 CELA2A ACHE TRPC7 KRT4 CXCL9 UGT2B11 CBLIF SGSM1 DPEP1 CPA3 TEKT1 ABCG5 TIMP3 PDZK1P1 TP63 SOX8
PEG10 CPE TNFRSF10B PRR16 CCDC184 COL11A2 NLRP6 UGT2B7 TSPEAR AKR1C4 ADH1A PCDHA6 PCDHA8 MGAM2 TPSB2 KRT75 ADH1C ERBB4 NRTN CACNB4 A4GNT USP17L11 SLC26A9 FAM135B CGB1
C8G AKR1C3 ITIH4 COL4A6 CGB7 CCBE1 CALML5 PTCHD1 KRT81 PCDHGA4 FMOD CR2 WNT5A IDO1 OR10A4 CAPN12 AMY1B TEX11 KRTAP5-2 CFAP54 TP73 CAMKV EPHX2 UGT2B4 KLHL21
TNNT3 TECTB

Study: PMC9124206
